Organism: Escherichia coli K-12
Source: Gene Ontology annotations
Aspect: molecular function
Further genes annotated only to more specific terms: 414
Evidence codes: IDA direct assay

Genes annotated directly (1):
- pfkA (6-phosphofructokinase 1): enables, IDA PMID:4229913

GO term: ribonucleotide binding
Binding to a ribonucleotide, any compound consisting of a ribonucleoside that is esterified with (ortho)phosphate or an oligophosphate at any hydroxyl group on the ribose moiety.
Identifier: GO:0032553
Parent terms: is a nucleotide binding; is a carbohydrate derivative binding
Child terms with annotated genes: FMN binding (38); purine ribonucleotide binding (376); prenyl-FMNH2 binding (1)
